Organism: Homo sapiens
Source: ChEA3 tissue library, hematopoietic
Content: genes co-expressed with the factor in samples of this tissue

Co-expressed genes (300):
RP11-75N20.2, RPP40P1, NTF6A, RP6-43L17.2, MTND4LP21, PALM2AKAP2, YME1L1P1, RP4-560B9.5, OR5D16, KRTAP4-3, VWA3A, WBP1LP4, NARS1P2, KRT8P1, FAM47B, KRTAP10-7, KRTAP9-8, SAPCD2P2, OR10J5, RP11-210H10__A.1, ESRRB, DACT2, RP11-440I14.4, MTND3P24, DEFB106A,
RP11-427E4.1, CTD-2345H1.1, GPHB5, IMMP1LP3, GPR17, CGB5, CTD-2186M15.1, KRT8P2, CHST3, NUMBL, OR5AP2, TMEM88, TAAR4P, AC016577.1, RP1-21O18.3, NTF4, TRHR, NANOGNBP1, OR8B6P, RP11-111H13.1, CYCSP26, PLA2G12B, SFTPA1, CEACAM22P, FMNL2,
MRPS11P1, CBX3, RP11-159H10.1, APCDD1L, PHB1P15, RP11-397D21.1, MOCS1P1, RPL30P1, MTND2P20, HNF4G, CDH7, CTD-2230M5.3, CEMIP2, GUSBP10, OPRPN, FOXE1, RNPEP, ST7, RP11-195F19.29, TMPRSS11E, RP5-916O11.3, TLR7, NT5C1A, RP11-295P9.13, H2AC2P,
BRIX1P1, BEGAIN, RP5-1000K24.2, CIROZ, SLC46A1, PABPC1P6, ARID4B, TCP11, POP1, CTD-2557P19.4, RP11-290L7.3, CTD-2146O16.1, TUBB8B, PTGES3L, PABPC1P12, CEACAMP8, KRT18P65, CFAP107, DIO1, RP11-397E7.2, ACTR3BP2, OR4F7P, RP11-453O22.1, GRTP1, RP11-64D22.5,
PHEX, MRPS17P1, HHAT, PLGLA, RP11-179H18.8, MTND6P16, CDCP2, XKRYP6, C10orf53, MTCL2, ARHGAP42P1, RP11-1109M24.12, CROCCP3, PMM2, TMEM167B, CTC-431G16.3, SLITRK5, KRTAP21-1, ZFP2, C5orf15, WDR64, UBE2U, CYP11B1, CTSLP2, MRLN,
DSG3, RP4-701O16.5, OLA1P3, HMGN1P10, PCBP2P1, RP11-473P24.2, PTPN3, TRAPPC13, HNRNPA1P30, SLC39A12, GGT3P, CNTNAP3P2, RP11-177B4.1, PACRG, AC009060.2, GRAMD4P2, MRPS36P1, BARX2, THAP12P8, KIF12, RP11-113K21.1, THAP12P9, CYB5R2, ZNF69, RP11-132M7.2,
KCNU1, FAM221A, TWSG1, PRKD3, ZNF611, CEACAM4, TARDBPP2, TTI2, SLC6A7, RP11-434D2.11, LPAL2, BORCS8, DECR2, RP11-153M7.3, HIF1AP1, TJP1, PAGE3, PRAMEF20, PRPF38AP1, PRODH, OR4C4P, HSD17B1, TIGD1, ISCA1P3, TMEM52B,
CALN1, GCG, SAA2-SAA4, LAMC2, KIAA2012, TNS4, KRT5, KRT6A, SFN, RP11-331G2.6, TIMM8A, KRT14, THOP1, KRT7, KRT6B, TCF7, RP11-153I24.5, KRT17, SERPINB5, RP11-95M15.2, ITGB4, SKA2P1, PKP1, GPR85, S100A14,
SAA1, GJB3, LAMB3, LCE3D, MARVELD3, RMDN1, PTHLH, ITGB6, NLRP3P1, TRIM29, RP11-480I12.9, FADS6, PIK3R3, STAP1, CGB1, GGNBP2, S100A2, RP11-12A20.7, FGFBP1, DSC3, UNC13A, ADGRF4, KRT19, PMS1, CTD-2049O17.1,
DCAF10, FUNDC2P2, IGFBPL1, PLXNA3, LAMA3, CTC-447K7.1, CCL16, SMAGP, COL17A1, CBLC, SERPINB3, ANKS4B, KIFC3, SH2D6, OSBPL9P1, C1orf116, SCNN1A, MCPH1, RP11-270L13.1, AQP4, SLC8A2, PIGP, TRHDE, HELB, SULT1C4,
GPR32, OPTC, SYT14, SLIT3, EGFR, ZNF541, CDC14C, ORC6, ANXA8L1, CLDN1, CDK2AP2P2, CKMT1A, PDZD9, DIAPH3, AC027612.4, S100A7, UBE2D4, NPY5R, FAT2, MYRFL, NF1P6, CHST12, TMEM231, AMN1, CKMT1B,
SLC44A5, SPRR1B, SNAI2, ZSWIM1, ARPIN, SCAMP4, C6orf141, RP11-551L14.4, GRM6, CPN2, ANXA8, DOC2A, PNCK, IL1A, FGF2, RSPO4, CDH3, CYP19A1, CLCN5, ZNF716, ZNF766, PCSK1, INSL6, PPIAL4F, DSP

Transcription factor: TP63 (tumor protein p63)
